Organism: Homo sapiens
Source: ChEA3 tissue library, lung
Content: genes co-expressed with the factor in samples of this tissue

Co-expressed genes (300):
DEPDC1, CCT6A, NDC1, PRR11, FBXO45, ANLN, TSR1, VOPP1, GNPNAT1, PAWR, HMMR, EGFR, LANCL2, ECT2, DDIAS, STIL, G3BP1, TARS1, TTK, CENPI, FERMT1, TPX2, DSG2, TWF1, CEP55,
ATP6V1C1, SLC16A1, SEC61G, NAA15, PSMD2, NCAPG, CCNA2, KIF2C, NETO2, PIP4K2C, CENPE, CCT5, SMS, AK4, TBK1, HEATR1, SERBP1, KIF14, CDK1, NPM1, FOXM1, CHEK1, CYCSP6, RFWD3, IGF2BP2,
NCAPD2, EIF3B, NLN, EBNA1BP2, PALS1, ARHGAP11A, ASPM, KNL1, RPS6KA4, CDK6, KIF23, TOPBP1, INTS13, FKBP4, AZIN1, GTF2H3, KIF18A, TFAM, NAA50, VDAC1, CDK4, KIF4A, OLA1, F3, KIF11,
RACGAP1, JPT2, CDC20, SMC4, KIF20B, ABCF2, NRIP1, SMC2, GMPS, GEMIN5, CKAP2L, BRIP1, ERCC6L, FANCM, SGO2, BZW1, SLC35F2, CHST3, ORC1, BCAR3, NCKAP1, DDX21, SELENOI, ANAPC1, SET,
NUP205, KIF20A, HASPIN, WDHD1, NUP37, DLGAP5, SHCBP1, CSE1L, RRM1, RPE65, LRRC59, TXNRD1, POLA2, AGPS, STRAP, DHFR, GAS2L3, LRRC42, CDC25A, MRPS35, KPNA4, CDV3, FIGNL1, CKAP5, PSPH,
DTL, CPOX, PGAM5, TCOF1, DENR, TEX15, SASS6, HNRNPA1P33, ITGAV, ERGIC2, VMA21, TRIO, XPO5, ZWILCH, BUB1, CDC25C, PLOD2, TOP2A, UBA6, XPO1, POP1, CCNF, ARPC1A, NRAS, SLC9A7,
PTPN11, MRGBP, URB2, DEPDC1B, PLK4, TOMM70, CDCP1, NCBP1, SYNJ2, IRAK1, CLDN12, EPRS1, SPDL1, CCT4, UHRF1, MCM4, EIF4G1, F2RL1, ZZZ3, EFTUD2, AKAP8P1, SRPK1, CCT2, YBX1, MYOF,
GTSE1, CENPH, HMGA2, TMPO, CHCHD2, NSUN2, NKRF, MRPS17, TUBB8P1, GINS1, LRRC20, UTP14A, EIF5A, HSPA4, RRP1B, SLC35F3, MEAK7, CENPF, BUB1B, ITGA2, EXO1, KPNB1, DIP2B, PHLDB2, ATP13A3,
ERBIN, RARS1, GNG12, MTIF2, NRK, ASPH, PNPO, IPO5, DNA2, HAUS6, TRIP13, POLQ, KNSTRN, FH, DHX33, PLEK2, BZW1P2, SH3RF2, SCRN1, SLC25A13, PGM2, TBC1D30, IPO7, PRC1, DNAAF5,
AMMECR1, RBM27, DDX10, TRIM6, VANGL1, DPH2, HIF1A, PPM1G, SORD, DBF4, PM20D2, NUP155, PAICS, OPA1, NCAPG2, MTREX, NIP7, NAT10, WDR3, UGCG, RUMY2, CENPN, GJB3, IL31RA, HSPD1,
UTP20, KRT7, NCAPH, PRMT3, POLR1A, TNPO1, DDX47, KPNA2, RP11-758M4.3, KNTC1, GCLM, RP11-381E24.1, EPHX4, FHOD3, NUF2, NME2, CEBPZ, BMS1, ASAP2, WWC1, ABCE1, HSPA8, DNMT1, CHAF1A, WDR43,
POFUT1, TTLL12, MRPS28, ZNF702P, FLNB, ZWINT, PPP1R14B, GJC1, TCP1, SHOC1, TYW3, CCNB2, FLNC, GFM2, MSH6, NOLC1, SSRP1, NUP93, DCBLD2, RUMY4, RRP36, TLCD3A, EPHB2, GSTCD, C1QBP

Transcription factor: ARNTL2 (basic helix-loop-helix ARNT like 2)
